Set: PMC11019835__F1
Species: Homo sapiens
Database: Harmonizome dataset PFOCR Pathway Figure Associations 2024
Description: Canonical and non-canonical function of CD55 (Pathway Figure Optical Character Recognition, )
Study: PMC11019835
Link: https://pfocr.wikipathways.org/figures/PMC11019835__F1.html
Set type: pathway
Association: protein-pathway associations extracted from figures in published literature
Measurement: association by literature curation

Genes (19):
BRCA1, C2, C3, C5, C6, C7, C9, CD55, CTNNB1, EGF, GSK3B, LCK, MLH1, MMP2, MMP9, MYC, NANOG, SOX2, STAT3
